Relations of Homo sapiens MARCKSL1 in curated interaction databases, through Pathway Commons

MARCKSL1 interacts with ACTB (BioGRID) [PMID 35831314]; ACTC1 (BioGRID) [PMID 30890647]; AHCY (IntAct) [PMID 28877994]; ARF6 (BioGRID) [PMID 34079125, 35844135]; ARL14 (BioGRID) [PMID 35844135]; ARL15 (BioGRID) [PMID 35844135]; ARL4C (BioGRID) [PMID 35844135]; ARL5A (BioGRID) [PMID 35844135]; ATP11C (IntAct/BioGRID) [PMID 28514442]; ATP6V0A1 (BioGRID) [PMID 22939629, 33961781]; ATP6V0A2 (IntAct/BioGRID) [PMID 28514442, 33961781]; ATP6V1A (BioGRID) [PMID 22939629]; ATP6V1D (IntAct/BioGRID) [PMID 28514442]; BAP1 (BioGRID) [PMID 35446349]; BCAR1 (IntAct) [PMID 28007913]; BCCIP (IntAct/BioGRID) [PMID 28514442, 33961781]; BRCA1 (BioGRID) [PMID 25184681]; BSG (BioGRID) [PMID 34709727]; CALCOCO2 (BioGRID) [PMID 33961781]; CAV1 (BioGRID) [PMID 34079125]; CCAR1 (BioGRID) [PMID 35271311]; CDC42 (BioGRID) [PMID 31478661, 31871319]; CDK2 (BioGRID) [PMID 21319273]; CFTR (IntAct/BioGRID) [PMID 17110338, 36012204]; CKAP5 (BioGRID) [PMID 35831314].
MARCKSL1 interacts with CTNNB1 (BioGRID) [PMID 27684187]; CTTN (IntAct) [PMID 28877994]; DCTN2 (BioGRID/HPRD) [PMID 10827182]; DNAJB14 (BioGRID) [PMID 33957083]; DNAJC5 (BioGRID) [PMID 33957083]; DNAJC5B (BioGRID) [PMID 33957083]; ELAVL1 (BioGRID) [PMID 19322201]; EPHA1 (IntAct/BioGRID) [PMID 35384245]; EPS8 (BioGRID) [PMID 33961781]; ESR1 (IntAct/BioGRID) [PMID 31527615]; ESR2 (BioGRID) [PMID 29509190]; EWSR1 (BioGRID) [PMID 24999758]; HASPIN (IntAct/BioGRID) [PMID 32707033]; HDLBP (BioGRID) [PMID 36244648]; HRAS (IntAct/BioGRID) [PMID 30194290, 30442766]; HSPA1A (BioGRID) [PMID 32687490]; HSPA1B (BioGRID) [PMID 32687490]; HSPA7 (BioGRID) [PMID 32687490]; HSPA8 (BioGRID) [PMID 32687490]; KBTBD7 (IntAct/BioGRID) [PMID 28514442]; KCNK3 (IntAct) [PMID 36012204]; KRAS (IntAct/BioGRID) [PMID 30194290, 30442766, 30639242, 34079125]; LAMP1 (IntAct/BioGRID) [PMID 29568061, 34079125]; LAMP2 (BioGRID) [PMID 34079125]; LAMP3 (BioGRID) [PMID 34079125].
MARCKSL1 interacts with LMNA (BioGRID) [PMID 35271311]; LOXL2 (IntAct) [PMID 24863880]; LYN (BioGRID) [PMID 34079125]; MAP3K7 (IntAct/BioGRID) [PMID 32707033]; MAPK14 (IntAct/BioGRID) [PMID 23602568]; MAPT (IntAct) [PMID 26269332, 35063084]; MARCKS (BioGRID) [PMID 34079125]; MRM3 (BioGRID) [PMID 22939629]; MRPL16 (BioGRID) [PMID 22939629]; MRPL22 (BioGRID) [PMID 22939629]; MRPL30 (BioGRID) [PMID 22939629]; MRPL45 (BioGRID) [PMID 22939629]; MRPL46 (BioGRID) [PMID 22939629]; MYC (BioGRID) [PMID 35013218]; MYLK4 (IntAct/BioGRID) [PMID 32707033]; NAPA (IntAct) [PMID 28877994]; NAPG (IntAct) [PMID 28877994]; NDUFB5 (BioGRID) [PMID 22939629]; NMT1 (IntAct/BioGRID) [PMID 28514442, 33961781]; NMT2 (IntAct/BioGRID) [PMID 28514442, 33961781]; NRAS (IntAct/BioGRID) [PMID 30194290, 30442766]; NRP1 (BioGRID) [PMID 34709727]; NTRK1 (BioGRID) [PMID 25921289]; OTUB1 (IntAct) [PMID 26752685]; PAN2 (BioGRID) [PMID 23398456].
MARCKSL1 interacts with PAX6 (IntAct/BioGRID) [PMID 26496610]; PCDH7 (BioGRID) [PMID 22939629]; PHGDH (IntAct) [PMID 28877994]; PLEKHA7 (IntAct) [PMID 28877994]; PPP4R2 (IntAct/BioGRID) [PMID 28514442]; PPP4R3A (IntAct/BioGRID) [PMID 28514442, 33961781]; PRKACA (BioGRID) [PMID 33957083]; PRKCZ (IntAct/BioGRID) [PMID 32707033]; PRKN (BioGRID) [PMID 24244333]; PTMA (BioGRID) [PMID 35831314]; PTPN1 (BioGRID) [PMID 22939629]; RAB2A (BioGRID) [PMID 34079125]; RAB5C (BioGRID) [PMID 34079125]; RAC1 (BioGRID) [PMID 31871319]; RAC2 (BioGRID) [PMID 31871319]; RAF1 (BioGRID) [PMID 36244648]; RALA (BioGRID) [PMID 22939629]; RALB (BioGRID) [PMID 22939629]; RBP4 (IntAct/BioGRID) [PMID 28514442, 33961781]; RECQL4 (BioGRID) [PMID 29229926]; RHOA (BioGRID) [PMID 31871319]; RHOB (BioGRID) [PMID 34079125]; RHOG (BioGRID) [PMID 31871319]; RHOQ (BioGRID) [PMID 31871319]; RHOU (BioGRID) [PMID 31871319].
MARCKSL1 interacts with RIPK4 (IntAct/BioGRID) [PMID 32707033]; RMI1 (IntAct/BioGRID) [PMID 28514442, 33961781]; RPN1 (IntAct) [PMID 28877994]; RPRD1B (IntAct) [PMID 28877994]; RPS6KA2 (BioGRID) [PMID 31678930]; RPSA (IntAct) [PMID 28877994]; RRBP1 (IntAct) [PMID 28877994]; RSPRY1 (IntAct) [PMID 28877994]; SAFB (IntAct) [PMID 28877994]; SCRN2 (IntAct/BioGRID) [PMID 28514442, 33961781]; SDC4 (IntAct) [PMID 28877994]; SEC13 (IntAct) [PMID 28877994]; SEC23A (IntAct) [PMID 28877994]; SEC23B (IntAct) [PMID 28877994]; SEC24C (IntAct) [PMID 28877994]; SEC63 (BioGRID) [PMID 33957083]; SEH1L (IntAct) [PMID 28877994]; SEMA7A (IntAct) [PMID 28877994]; SEPHS1 (IntAct) [PMID 28877994]; SEPTIN2 (IntAct) [PMID 28877994]; SEPTIN7 (IntAct) [PMID 28877994]; SERPINH1 (IntAct) [PMID 28877994]; SET (IntAct/BioGRID) [PMID 28877994, 35831314]; SETD1A (IntAct) [PMID 28877994]; SF1 (IntAct) [PMID 28877994].
MARCKSL1 interacts with SFPQ (IntAct) [PMID 28877994]; SGF29 (IntAct) [PMID 28877994]; SGTA (IntAct) [PMID 28877994]; SH2D3C (IntAct/BioGRID) [PMID 31980649]; SH3GL1 (IntAct) [PMID 28877994]; SH3KBP1 (IntAct) [PMID 28877994]; SHKBP1 (IntAct) [PMID 28877994]; SIPA1L3 (IntAct) [PMID 28877994]; SLBP (IntAct) [PMID 28877994]; SMN1 (IntAct) [PMID 28877994]; SMN2 (IntAct) [PMID 28877994]; SMTN (IntAct) [PMID 28877994]; SNRNP70 (IntAct) [PMID 28877994]; SNW1 (IntAct) [PMID 28877994]; SNX21 (IntAct/BioGRID) [PMID 28514442, 33961781]; SNX9 (IntAct) [PMID 28877994]; SOAT1 (IntAct/BioGRID) [PMID 29128334]; SOD1 (IntAct/BioGRID) [PMID 29128334]; SORBS1 (IntAct) [PMID 28877994]; SORBS2 (IntAct) [PMID 28877994]; SPHK1 (IntAct) [PMID 25216046]; SPINT1 (IntAct) [PMID 28877994]; SPTAN1 (IntAct) [PMID 28877994]; SPTBN1 (IntAct) [PMID 28877994]; SQSTM1 (IntAct) [PMID 28877994].
MARCKSL1 interacts with SRC (IntAct) [PMID 28877994]; SRRM2 (IntAct) [PMID 28877994]; SRRT (IntAct) [PMID 28877994]; SSR1 (IntAct) [PMID 28877994]; STOML2 (IntAct) [PMID 28877994]; STON2 (IntAct) [PMID 28877994]; STX4 (BioGRID) [PMID 34079125]; STX7 (BioGRID) [PMID 34079125]; TAF6 (BioGRID) [PMID 35831314]; TBK1 (BioGRID) [PMID 37506885]; TGOLN2 (IntAct/BioGRID) [PMID 29568061]; TMEM17 (IntAct/BioGRID) [PMID 26638075]; TMEM216 (IntAct/BioGRID) [PMID 26638075]; TMEM63B (BioGRID) [PMID 33961781]; TNIP2 (BioGRID) [PMID 27609421]; TOP3A (IntAct/BioGRID) [PMID 28514442, 33961781]; TRIM24 (IntAct/BioGRID) [PMID 24981860]; TRIM67 (BioGRID) [PMID 36215168]; UBQLN2 (BioGRID) [PMID 30442662]; VCP (BioGRID) [PMID 35562734]; WDR5 (BioGRID) [PMID 33022573]; ZBTB2 (BioGRID) [PMID 33301849]; ZBTB43 (BioGRID) [PMID 22939629]; ZRANB1 (BioGRID) [PMID 35944360].
MARCKSL1 is in a complex with ACTB (CORUM) [PMID 29106904]; PTMA (CORUM) [PMID 29106904]; SET (CORUM) [PMID 29106904].